NWD1 (Homo sapiens): relations recorded in curated interaction databases

NWD1 interacts with AHCY (IntAct) [PMID 28877994]; CTTN (IntAct) [PMID 28877994]; NAPA (IntAct) [PMID 28877994]; NAPG (IntAct) [PMID 28877994]; NUDC (IntAct) [PMID 25036637]; PHGDH (IntAct) [PMID 28877994]; PLEKHA7 (IntAct) [PMID 28877994]; RPN1 (IntAct) [PMID 28877994]; RPRD1B (IntAct) [PMID 28877994]; RPSA (IntAct) [PMID 28877994]; RRBP1 (IntAct) [PMID 28877994]; RSPRY1 (IntAct) [PMID 28877994]; SAFB (IntAct) [PMID 28877994]; SDC4 (IntAct) [PMID 28877994]; SEC13 (IntAct) [PMID 28877994]; SEC23A (IntAct) [PMID 28877994]; SEC23B (IntAct) [PMID 28877994]; SEC24C (IntAct) [PMID 28877994]; SEH1L (IntAct) [PMID 28877994]; SEMA7A (IntAct) [PMID 28877994]; SEPHS1 (IntAct) [PMID 28877994]; SEPTIN2 (IntAct) [PMID 28877994]; SEPTIN7 (IntAct) [PMID 28877994]; SERPINH1 (IntAct) [PMID 28877994]; SET (IntAct) [PMID 28877994].
NWD1 interacts with SETD1A (IntAct) [PMID 28877994]; SF1 (IntAct) [PMID 28877994]; SFPQ (IntAct) [PMID 28877994]; SGF29 (IntAct) [PMID 28877994]; SGTA (IntAct) [PMID 28877994]; SH3GL1 (IntAct) [PMID 28877994]; SH3KBP1 (IntAct) [PMID 28877994]; SHKBP1 (IntAct) [PMID 28877994]; SIPA1L3 (IntAct) [PMID 28877994]; SLBP (IntAct) [PMID 28877994]; SMN1 (IntAct) [PMID 28877994]; SMN2 (IntAct) [PMID 28877994]; SMTN (IntAct) [PMID 28877994]; SNRNP70 (IntAct) [PMID 28877994]; SNW1 (IntAct) [PMID 28877994]; SNX9 (IntAct) [PMID 28877994]; SORBS1 (IntAct) [PMID 28877994]; SORBS2 (IntAct) [PMID 28877994]; SPINT1 (IntAct) [PMID 28877994]; SPTAN1 (IntAct) [PMID 28877994]; SPTBN1 (IntAct) [PMID 28877994]; SQSTM1 (IntAct) [PMID 28877994]; SRC (IntAct) [PMID 28877994]; SRRM2 (IntAct) [PMID 28877994]; SRRT (IntAct) [PMID 28877994].
NWD1 interacts with SSR1 (IntAct) [PMID 28877994]; STOML2 (IntAct) [PMID 28877994]; STON2 (IntAct) [PMID 28877994]; SUGT1 (IntAct) [PMID 25036637]; TMEM79 (BioGRID) [PMID 32924931].